Organism: Caenorhabditis elegans
Source: WormBase phenotype annotations

Genes whose perturbation gives this phenotype (4):
- avr-15 (Ig-like domain-containing protein;Neurotransmitter-gated ion-channel transmembrane domain-containing protein): (allele) WBPaper00002920
- pdhk-2 (putative): (allele) WBPaper00061788
- snn-1 (ATP-grasp domain-containing protein): (allele) WBPaper00061245
- unc-55 (Nuclear hormone receptor unc-55): (allele) WBPaper00040787

Phenotype: neuromuscular synaptic transmission variant
Any variation in the process of communication across a synapse between a neuron and a target muscle cell compared to control animals.
Identifier: WBPhenotype:0000658
Parent terms: is a synaptic transmission variant
